Organism: Homo sapiens
Source: ChEA3 tissue library, hematopoietic
Content: genes co-expressed with the factor in samples of this tissue

Co-expressed genes (300):
TXNP1, ALK, ZSCAN21, AGO3, ABC13-48559800H2.2, UBE2Q2P12, WDR82P1, TIGD4, TPT1P12, NDUFA9P1, RPL23AP72, AC074141.3, LRRN3, GRK6P1, CPT2, MYL6P1, EBAG9P1, AC003002.4, RP11-64B16.2, AC037459.4, CELF5, MTHFD2P1, METTL8, ZNF483, DCAF1,
SETP12, OPRK1, CPEB3, ZNF233, PKIA, RP11-1008M1.1, RP11-820K3.3, SMARCE1P7, RP11-74D3.2, TRIM72, CCN3, MIR9-1HG, RP11-43P5.1, HMGN1P14, ZNF66, CACNA1A, MTX3, CLN8, GCM1, RP11-678D18.1, RP11-12D24.6, SNRPGP3, CA5A, AC007322.1, EMX2,
UGGT2, SLC47A1, FAM110D, CHST5, RP1-34L19.1, LEP, AC091493.1, RPS3AP39, RPS3AP46, PAXBP1P1, RP11-10L12.2, GS1-124K5.10, RP11-386M24.4, FOXP2, DRAXIN, RSRC1, CHADL, RP11-557B9.1, UMOD, RP11-778D9.9, MED6P1, TLCD2, PGBD4, YWHAQP5, RPGRIP1,
CTA-440B3.1, GPR85, AC004386.4, RAB39A, GLB1L3, SLC25A16, SLC16A10, MTND4P2, MOGAT3, RP11-45H22.1, NIFKP4, CCDC15, PCK1, EFR3B, TCF23, RP11-597G23.1, MTCO3P8, MTND4LP2, FSD2, SLC26A7, AC083899.1, PPM1N, CCR4, UBTFL9, NECTIN4,
RP11-231P20.2, SLC25A48, COX18, AC109638.1, MFAP4, CTC-534B23.1, MARVELD3, FABP5P10, RP11-361M10.3, ST8SIA3, MYH7B, MOCS3, NOTO, MTND4P30, BNIP3P37, BCDIN3D, ENPP1, ZNF578, RP11-443F16.1, HNRNPA1P76, POU2F3, INTS6, ZNF850, CACNA1E, GALNTL6,
P2RX5-TAX1BP3, TAC4, CLP1, SCN3B, NOVA1, DUSP19, PAK3, DUOX1, ABC7-42418200C9.1, GRIA4, RPL21P10, PPIAL4G, AC013474.4, MTND3P2, PPIL6, GALR1, DOP1B, XKR4, HAMP, CYCSP34, NIFKP8, ZNF19, ASTN2, IYD, ECEL1P1,
ZNF500, AL365202.1, AKR1B15, CCSER1, LGI1, CSKMT, CTD-2301A4.3, RP1-296G17.3, CLPX, CELF4, TCAF2P1, RANP8, WDR59, SLC25A46, SLC26A4, SSTR2, RUNDC3B, KCNMB4, TDRD6, ZNF90, NPFFR1, GPLD1, ANKS4B, RP11-792A8.3, GGT6,
ASGR1, KRT8P31, RP11-347C12.3, SLC29A4, ZNF835, SUPT3H, KIN, BOC, ORC4, FUT2, MTATP6P18, MS4A10, MTCO1P8, RP5-875O13.6, TMEM130, DPP6, RPLP0P2, SDC3, PLPP2, PCNX2, RPS3P6, TMPRSS12, ANKRD36B, ALG14, ZNF382,
SLC7A14, RPL21P28, LMO3, RP11-455G16.1, ARK2C, PCDHB1, TFAP4, XTBD1, RP11-44F14.1, RP11-617J18.1, RP11-169L17.3, SCAI, ATXN3, ANGPTL7, C9orf85, SFI1, PKD1L2, KLLN, TMEM107, COX15, GBP1P1, ZNF587B, MAS1, HES7, RPL3P8,
HACE1, LSM8, TBK1, FGF8, TFAP2C, DNAH7, JAM2, CDKL1, TRIM77, RND1, ZNF565, LDAF1, CYP4F11, MMACHC, HIGD1AP3, RP11-526A4.1, CTD-2027I19.2, CTC1, RAB6C, DENND2A, CDON, ZNF688, SIAH3, TBC1D8B, LL22NC03-30E12.13,
SOWAHB, RP11-12N13.1, RP11-390M11.1, PCSK6, EML1, RP11-93O17.2, ALDH1L1, ZNF626, MAST3, ZIM3, WTIP, ACOXL, FAM241A, LRRC49, FNDC8, NUGGC, CTB-31N19.2, RP11-460G11.2, ZNF320, HTATSF1P1, RP11-640N20.5, GTF2IRD1, HAP1, RIMS2, CNTNAP5,
TNIP3, CA6, UBTFL11, QRFP, ADAMTS4, RP11-644F5.10, RP11-354K4.1, VN2R17P, ZNF969P, CTD-2542C24.14, SEC14L6, CYCSP43, KLHL34, ATP6V0D2, CFAP92, CYCSP51, ZNF713, PLA2G4C, SYT16, ZNF599, PDE4C, MOBP, BOD1L1, ZNF660, ST8SIA1

Transcription factor: ZNF652 (zinc finger protein 652)
